Organism: Homo sapiens
Source: Enrichr library Rare Diseases AutoRIF ARCHS4 Predictions
Set type: genes associated with a disease
Resource: https://amp.pharm.mssm.edu/geneshot/

Genes (200):
AP5B1, HCAR2, GRN, MAP3K11, AOC3, SEMA3G, NFKBIE, DCAF15, STK40, PLAUR, ARL8A, HCK, PPIF, GRAMD1A, CTSF, FBP1, NR1H3, ABHD12, DHX34, RAB35, NACC1, DOT1L, CNOT3, CDC37, CAPG,
SCAF1, PLEKHO2, CHMP1A, CYC1, GAA, XAB2, DGAT2, GRINA, MGAT1, METRNL, TBC1D9B, AP1B1, LILRB4, RP11-343C2.11, PTBP1, AMPD3, SDF4, CXCL16, TNF, G0S2, PLIN1, PC, TMEM115, IL1RN, GPX4,
SART1, UNC93B1, CAMKK1, ATP6AP1, CLEC5A, ACSL1, GPR84, ABCD1, REXO1, PRKCD, PTGES2, LIPE, UPF1, CCRL2, MAN2B1, NDOR1, VASP, OGFR, RAB7A, GPD1, PLIN4, RNF19B, TAOK2, BCL3, CD68,
ITPK1, MAF1, CLCN7, ZNF787, PIM3, CEBPB, SBNO2, PSAP, IER3, ISOC2, SIGLEC1, GPS1, DUS1L, MMP19, CD14, SLC2A6, SRC, CXCL8, SYNGR2, CLUH, CORO1B, EMILIN2, EHD1, DPP7, CLPTM1,
AGPAT2, TRARG1, NFKB2, LILRB2, ZC3H12A, SPI1, ZNF865, PFKL, NFKB1, PNPLA2, SOCS3, LPL, SIRPA, PCNX3, SLC49A3, VAC14, PGD, TMEM63B, TYMP, FASN, USF2, CXCL3, ANAPC2, PTPN1, CTSD,
VSIG4, SGTA, TICAM1, FTH1, CYBA, CREG1, C5AR1, TRIP10, MSC, KLF16, INSIG1, ADIPOQ, AIFM2, CFAP61, PLEKHM2, SLC52A2, OSCAR, CHERP, SLC25A1, RAB20, CIDEC, GNB2, RAB5C, LSS, PPP4C,
SPHK1, NTSR2, PFKFB3, TNFRSF1B, TNIP1, PNPLA6, NECTIN2, MED16, NAPA, RELB, AP5Z1, UBTD1, IMPDH1, TRIM25, AMDHD2, RPUSD1, NINJ1, STUB1, CD163, PILRA, CYP27B1, HELZ2, MMP9, TOMM40, VPS37C,
SLC25A10, KLC2, ATP6V0C, RAB7B, ADRM1, CHMP4B, SMARCD2, SCYL1, STRN4, TFE3, PLD3, ACP5, ACP2, GM2A, SLC43A2, EPOP, TRAF1, CTSZ, AKT1S1, IL1B, TRMT61A, SLC15A3, ICAM1, MAPKAPK2, TOM1

Set: SUNCT headache
